# adenylyltransferase activity

Organism: Xenopus laevis
Source: Gene Ontology annotations
Aspect: molecular function
Evidence codes: IEA electronic annotation

Catalysis of the transfer of an adenylyl group to an acceptor.

Genes annotated directly (2):
- tent4b.L (terminal nucleotidyltransferase 4B L homeolog): enables, IEA
- mocs3.L (molybdenum cofactor synthesis 3 L homeolog): enables, IEA

Further genes annotated to more specific terms (22):
tent2.L fhit.L tent5b.S fhit.S papss1.L papss2.S coasy.L tent5a.S nmnat1.L ficd.S flad1.L papola.L tent5c.L papola.S papolg.L ficd.L tent2.S tent5d.S gphn.S tent5a.L gphn.L tent5d.L

Identifier: GO:0070566
Parent terms: is a nucleotidyltransferase activity
Child terms with annotated genes: nicotinamide-nucleotide adenylyltransferase activity (1); FMN adenylyltransferase activity (1); nicotinate-nucleotide adenylyltransferase activity (1); pantetheine-phosphate adenylyltransferase activity (1); sulfate adenylyltransferase activity (2); adenylylsulfate-ammonia adenylyltransferase activity (2); molybdopterin adenylyltransferase activity (2); molybdopterin-synthase adenylyltransferase activity (1); AMPylase activity (2); poly(A) RNA polymerase activity (12)
